Therapeutic Target Database, clinical trial target

Drugs by highest clinical status
Phase 3: RG7201 (modulator); SaxaDapa FDC (modulator)
Phase 2: Remogli ozin-etabonate (modulator); Remogliflozin etabonate (blocker)
Discontinued in Phase 3: Ponalrestat (blocker)

Function: Sodium-dependent glucose transporter.
Class: Solute:sodium symporter
Synonyms: Sodium/glucose cotransporter 4; SLC5A4
Gene: SLC5A4
Target: Sodium/glucose cotransporter 2 (SLC5A4)
